Organism: Xenopus tropicalis
Source: Gene Ontology annotations
Aspect: biological process
Evidence codes: IBA biological aspect of ancestor; ISS sequence or structural similarity

Genes annotated directly (3):
- ptprn (protein tyrosine phosphatase receptor type N): involved in, IBA
- ptprn2 (protein tyrosine phosphatase receptor type N2): involved in, IBA
- selenot (selenoprotein T): acts upstream of or within, ISS

GO term: insulin secretion involved in cellular response to glucose stimulus
The regulated release of proinsulin from secretory granules (B granules) in the B cells of the pancreas; accompanied by cleavage of proinsulin to form mature insulin, in response to a glucose stimulus.
Identifier: GO:0035773
Synonyms: insulin secretion involved in cellular response to glucose
Parent terms: is a insulin secretion; is a establishment of localization in cell; part of cellular response to glucose stimulus
